Set: TAF6
Organism: Saccharomyces cerevisiae
Source: YeastEnrichr library PPI Hubs BioGRID 2018
Set type: interaction partners of the named gene

Genes (127):
- ADA2 (chromatin-binding transcription regulator ADA2)
- ADH1 (alcohol dehydrogenase ADH1)
- ADR1 (DNA-binding transcription factor ADR1)
- ASF1 (nucleosome assembly factor ASF1)
- ATP7 (F1F0 ATP synthase subunit d)
- BDF1 (chromatin-binding protein BDF1)
- BDP1 (transcription factor TFIIIB subunit BDP1)
- CDC31 (centrin)
- CHD1 (chromatin-remodeling ATPase CHD1)
- CNA1 (calcineurin catalytic subunit A)
- CRM1 (exportin CRM1)
- DIT1 (Dit1p)
- DSN1 (MIND complex subunit DSN1)
- FBA1 (fructose-bisphosphate aldolase FBA1)
- GAL4 (galactose-responsive transcription factor GAL4)
- GCN4 (amino acid starvation-responsive transcription factor GCN4)
- GCN5 (histone acetyltransferase GCN5)
- GFD1 (Gfd1p)
- GIS2 (mRNA-binding translational activator GIS2)
- GLE2 (RNA export factor GLE2)
- HAL9 (Hal9p)
- HEM13 (coproporphyrinogen oxidase)
- HFI1 (Hfi1p)
- HHT1 (histone H3)
- HSC82 (Hsp90 family chaperone HSC82)
- HSP104 (chaperone ATPase HSP104)
- HSP26 (chaperone protein HSP26)
- HSP82 (Hsp90 family chaperone HSP82)
- HTA1 (histone H2A)
- HTB2 (histone H2B)
- IBA57 (Iba57p)
- INO2 (Ino2p)
- KAR2 (Hsp70 family ATPase KAR2)
- LPD1 (dihydrolipoyl dehydrogenase)
- MCM1 (transcription factor MCM1)
- MED7 (mediator complex subunit MED7)
- MES1 (methionine--tRNA ligase MES1)
- MMS22 (Mms22p)
- MOB1 (Mob1p)
- MOT1 (DNA-binding ATPase)
- MPD2 (protein disulfide isomerase MPD2)
- MRL1 (Mrl1p)
- MSN4 (stress-responsive transcriptional activator MSN4)
- MTG1 (putative GTPase MTG1)
- NAP1 (histone chaperone NAP1)
- NGG1 (histone acetyltransferase NGG1)
- NOP1 (rRNA methyltransferase NOP1)
- NOP58 (RNA-processing protein NOP58)
- NOT5 (CCR4-NOT core subunit NOT5)
- ORC1 (origin recognition complex subunit 1)
- PAB1 (polyadenylate-binding protein)
- PIL1 (lipid-binding protein PIL1)
- POR1 (porin POR1)
- PRP43 (DEAH-box ATP-dependent RNA helicase PRP43)
- PSK1 (serine/threonine protein kinase PSK1)
- RAP1 (DNA-binding transcription factor RAP1)
- RCK1 (putative serine/threonine protein kinase RCK1)
- RCN2 (Rcn2p)
- RFX1 (Rfx1p)
- RNA14 (cleavage polyadenylation factor subunit RNA14)
- RPC82 (DNA-directed RNA polymerase III subunit C82)
- RPL12A (60S ribosomal protein uL11 RPL12A)
- RPL14A (60S ribosomal protein eL14 RPL14A)
- RPL1A (60S ribosomal protein uL1 RPL1A)
- RPL20A (60S ribosomal protein eL20 RPL20A)
- RPL2A (60S ribosomal protein uL2 RPL2A)
- RPL30 (60S ribosomal protein eL30 RPL30)
- RPN2 (proteasome regulatory particle base subunit RPN2)
- RPP0 (60S ribosomal protein uL10 RPP0)
- RPP1A (ribosomal protein P1 RPP1A)
- RPP1B (ribosomal protein P1 RPP1B)
- RPP2A (ribosomal protein P2 RPP2A)
- RPP2B (ribosomal protein P2 RPP2B)
- RPS30B (40S ribosomal protein eS30 RPS30B)
- RPT2 (proteasome regulatory particle base subunit RPT2)
- RPT5 (proteasome regulatory particle base subunit RPT5)
- RQC2 (Rqc2p)
- RVB1 (RuvB family ATP-dependent DNA helicase pontin)
- RVB2 (RuvB family ATP-dependent DNA helicase reptin)
- SAC3 (Sac3p)
- SAS2 (histone acetyltransferase)
- SBP1 (Sbp1p)
- SEF1 (Sef1p)
- SGF11 (SAGA histone acetyltransferase complex subunit SGF11)
- SGF29 (Sgf29p)
- SGF73 (deubiquitination module subunit SGF73)
- SPT10 (Spt10p)
- SPT15 (TATA-binding protein)
- SPT20 (Spt20p)
- SPT21 (Spt21p)
- SPT3 (transcriptional regulator SPT3)
- SPT5 (transcription elongation factor SPT5)
- SPT7 (SAGA histone acetyltransferase complex subunit SPT7)
- SPT8 (SAGA complex subunit SPT8)
- SRB6 (Srb6p)
- SSB2 (Hsp70 family ATPase SSB2)
- SUB2 (ATP-dependent RNA helicase SUB2)
- SUP45 (translation termination factor eRF1)
- SUS1 (Sus1p)
- TAF1 (histone acetyltransferase)
- TAF10 (Taf10p)
- TAF11 (TATA-binding protein-associated factor TAF11)
- TAF12 (Taf12p)
- TAF13 (Taf13p)
- TAF14 (TATA-binding protein-associated factor TAF14)
- TAF2 (transcription initiation factor TFIID subunit TAF2)
- TAF3 (Taf3p)
- TAF4 (Taf4p)
- TAF5 (chromatin modification protein)
- TAF6 (TATA-binding protein-associated factor TAF6)
- TAF7 (TATA-binding protein-associated factor TAF7)
- TAF8 (Taf8p)
- TAF9 (chromatin modification protein)
- TDH1 (glyceraldehyde-3-phosphate dehydrogenase (phosphorylating) TDH1)
- TDH2 (glyceraldehyde-3-phosphate dehydrogenase (phosphorylating) TDH2)
- THP1 (Thp1p)
- TIF1 (translation initiation factor eIF4A)
- TIM9 (protein transporter TIM9)
- TRA1 (histone acetyltransferase TRA1)
- TUB2 (beta-tubulin)
- TYW1 (putative tRNA 4-demethylwyosine synthase)
- UBI4 (ubiquitin)
- UBP8 (ubiquitin-specific protease UBP8)
- VAS1 (valine--tRNA ligase)
- YAP1 (DNA-binding transcription factor YAP1)
- YRA1 (RNA-binding protein YRA1)
- YTA7 (chromatin segregase YTA7)
